PD168233
Homo sapiens, Probes & Drugs

Targets (4):
- EGFR (epidermal growth factor receptor): covalent; biochemical pActivity 8.92
- ERBB2 (erb-b2 receptor tyrosine kinase 2): biochemical pActivity 7.8
- HDAC1 (histone deacetylase 1): biochemical pActivity 6.88
- HDAC2 (histone deacetylase 2): biochemical pActivity 7.37
